PMC5003917 F2
Homo sapiens, Enrichr library PFOCR Pathways 2023

Study: PMC5003917
Set type: genes read from a pathway figure of a published paper
Resource: https://pfocr.wikipathways.org/

Genes (11):
- CTNNB1 (catenin beta 1)
- FH (fumarate hydratase)
- PRKACA (protein kinase cAMP-activated catalytic subunit alpha)
- FLNB (filamin B)
- MEN1 (menin 1)
- GNAS (GNAS complex locus)
- PRKAR1A (protein kinase cAMP-dependent type I regulatory subunit alpha)
- MC2R (melanocortin 2 receptor)
- ARMC5 (armadillo repeat containing 5)
- PDE11A (phosphodiesterase 11A)
- PDE8B (phosphodiesterase 8B)
